Organism: Homo sapiens
Source: Enrichr library Rare Diseases AutoRIF Gene Lists
Set type: genes associated with a disease
Resource: https://amp.pharm.mssm.edu/geneshot/

Genes (14):
- ATM (ATM serine/threonine kinase)
- CAD (carbamoyl-phosphate synthetase 2, aspartate transcarbamylase, and dihydroorotase)
- DSC2 (desmocollin 2)
- DSG2 (desmoglein 2)
- DSP (desmoplakin)
- JUP (junction plakoglobin)
- PKP2 (plakophilin 2)
- POLL (DNA polymerase lambda)
- RYR1 (ryanodine receptor 1)
- RYR2 (ryanodine receptor 2)
- RYR3 (ryanodine receptor 3)
- TG (thyroglobulin)
- TGFB3 (transforming growth factor beta 3)
- TMEM43 (transmembrane protein 43)

Gene set: Naxos disease
